Organism: Rattus norvegicus
Source: Rat Genome Database disease ontology annotations
Evidence codes: ISO sequence orthology

Genes annotated directly (1):
- Cacna1c (calcium voltage-gated channel subunit alpha1 C): ISO from OMIM; ISO from ClinVar PMID:15863612

Disease: long QT syndrome 8
A long QT syndrome characterized by a prolonged QT interval and polymorphic ventricular tachycardia (torsades de pointes) that has material basis in heterozygous mutation in the CACNA1C gene on chromosome 12p13.33.
Identifier: DOID:0110649
Synonyms: LQT8
Parent terms: is a autosomal dominant disease; is a long QT syndrome
